Hepatolenticular Degeneration
Homo sapiens, Comparative Toxicogenomics Database

Identifier: MESH:D006527

Marker or mechanism genes (24):
- A2M (alpha-2-macroglobulin): PMID 23519153
- AHCY (adenosylhomocysteinase): PMID 23519153
- ANKS1B (ankyrin repeat and sterile alpha motif domain containing 1B): PMID 23519153
- ANXA5 (annexin A5): PMID 21751376
- APOE (apolipoprotein E): PMID 10686180
- ASMT (acetylserotonin O-methyltransferase): PMID 23519153
- ATP7B (ATPase copper transporting beta): PMID 10686180, 10790207, 10830865, 10982773, 11157799
- BHMT (betaine--homocysteine S-methyltransferase): PMID 23519153
- CAMK2A (calcium/calmodulin dependent protein kinase II alpha): PMID 23519153
- CP (ceruloplasmin): PMID 22243965, 23519153, 7849148
- CXCL8 (C-X-C motif chemokine ligand 8): PMID 25002079
- HAMP (hepcidin antimicrobial peptide): PMID 23519153
- IL10 (interleukin 10): PMID 25002079
- IL6 (interleukin 6): PMID 25002079
- LOX (lysyl oxidase): PMID 16023247
- LOXL2 (lysyl oxidase like 2): PMID 16023247
- NDUFB7 (NADH:ubiquinone oxidoreductase subunit B7): PMID 23519153
- PPP3CA (protein phosphatase 3 catalytic subunit alpha): PMID 23519153
- PPP3CB (protein phosphatase 3 catalytic subunit beta): PMID 23519153
- PRNP (prion protein (Kanno blood group)): PMID 16831968
- SDHAF2 (succinate dehydrogenase complex assembly factor 2): PMID 23519153
- SNCA (synuclein alpha): PMID 23519153
- TIMP1 (TIMP metallopeptidase inhibitor 1): PMID 26241054
- TNF (tumor necrosis factor): PMID 25002079
